# OSANETANT

Organism: Homo sapiens
Source: Probes & Drugs

Targets (7):
- CYP2C19 (cytochrome P450 family 2 subfamily C member 19): biochemical pActivity 5.16
- CYP2C9 (cytochrome P450 family 2 subfamily C member 9): biochemical pActivity 4.96
- CYP2D6 (cytochrome P450 family 2 subfamily D member 6 (gene/pseudogene)): biochemical pActivity 4.26
- CYP3A4 (cytochrome P450 family 3 subfamily A member 4): biochemical pActivity 6.0
- TACR1 (tachykinin receptor 1): antagonist; biochemical pActivity 6.0; cellular pActivity 6.28
- TACR2 (tachykinin receptor 2): antagonist; biochemical pActivity 7.55; cellular pActivity 7.42
- TACR3 (tachykinin receptor 3): antagonist; biochemical pActivity 8.4; cellular pActivity 8.86
